# Invasive Carcinoma

Organism: Homo sapiens
Source: Harmonizome dataset DisGeNET Gene-Phenotype Associations
Set type: phenotype
Association: gene-phenotype associations curated from genetic association studies
Measurement: genetic association by data aggregation from genome-wide association and other genetic association studies

Genes (158):
ADGRE2, AGT, AGTR1, AKT1, APC, AURKA, BECN1, BMI1, BNIP3, BRAF, BRCA1, CALR, CBX3, CBX5, CCND1, CD163, CD247, CD34, CD3D, CD3E, CD82, CDH1, CDH13, CDKN1A, CDKN1B,
CDKN2A, CEACAM5, CELF2, CHEK1, CISH, COL11A1, COPS5, CSF3, CTNNB1, CXCL1, CXCR2, DUSP4, DUSP6, DYNLL1, EEF2K, EGF, EGFR, EPHB4, ERBB2, ERBB3, ERG, ESR1, ESR2, EZH2, EZR,
FGF7, FGFR1, FHIT, FN1, FSCN1, FYN, GNAS, GRB7, GSN, GTF2H2, H2AX, HGD, HPSE, IFI44, IGF1, IGF1R, IP6K1, IP6K2, KLF10, KLF6, KLK10, KPNA2, KRAS, KRT14, KRT19,
LGR5, LMNA, MACC1, MAPK1, MAST2, MDM2, MET, MIB1, MKI67, MLH1, MMP11, MMP2, MMP3, MMP7, MMP8, MMP9, MPG, MUC1, MUC2, MUC5AC, MUC6, MYC, NCSTN, NEDD9, NEU1,
NEURL1, NOS1, NOS2, NOTCH1, OCIAD2, PCNA, PDCD4, PDPN, PDXP, PEBP1, PIK3CA, PIK3CB, PIK3CD, PIK3CG, PLAU, PLG, PML, PRL, PTEN, PTGS2, RAB40B, RAP1GAP, RAPH1, RARA, RASSF1,
REN, RUFY3, S100A10, S100A7, SDC1, SERPINF1, SFRP5, SLC12A9, SLC43A1, SLC7A5, SMAD4, SNAI2, SOX2, SRC, STAT1, STAT5A, STAT5B, TBPL1, TBX3, TERF1, TERF2, TGFBR2, TNF, TP53, TP53BP1,
TPP1, TRIM21, TWIST1, VEGFA, VIM, WDR77, YES1, ZAP70

Link: https://www.disgenet.org/browser/0/1/0/C1334274
